Disease: Vissers-Bodmer syndrome
Species: Caenorhabditis elegans
Database: Alliance of Genome Resources disease annotations
Description: A syndrome that is characterized by global developmental delay with variably impaired intellectual development, speech delay, motor delay, and behavioral abnormalities apparent from infancy and that has material basis in heterozygous mutation in the CNOT1 gene on chromosome 16q21.
Identifier: DOID:0081397
Synonyms: VIBOS
Parent terms: is a autosomal dominant disease; is a intellectual disability; is a syndrome; is a speech disorder
Evidence codes: IEA electronic annotation

Associated genes (1):
- let-711 (CCR4-NOT transcription complex subunit let-711): implicated via orthology, IEA based on CNOT1 (Hsa), Not1 (Dme)
